Compound: VALRUBICIN
Species: Homo sapiens
Database: Probes & Drugs

Targets (6):
- ABCB11 (ATP binding cassette subfamily B member 11): cellular pActivity 4.62
- ABCC2 (ATP binding cassette subfamily C member 2): cellular pActivity 4.19
- ABCC3 (ATP binding cassette subfamily C member 3): cellular pActivity 4.12
- ABCC4 (ATP binding cassette subfamily C member 4 (PEL blood group)): cellular pActivity 4.43
- TOP2A (DNA topoisomerase II alpha): inhibitor; drug target
- TOP2B (DNA topoisomerase II beta): inhibitor
